GO term: lipoteichoic acid binding
Species: Sus scrofa
Database: Gene Ontology annotations
Description: Binding to lipoteichoic acid.
Identifier: GO:0070891
Parent terms: is a carbohydrate derivative binding
Aspect: molecular function
Evidence codes: IEA electronic annotation

Genes annotated directly: enables, IEA (4):
CD6, LBP, NLRP6, TREM2
